Organism: Homo sapiens
Source: Harmonizome dataset Pathway Commons Protein-Protein Interactions
Set type: interacting protein
Association: protein-protein associations from low-throughput or high-throughput protein-protein interaction data
Measurement: association by data aggregation

Genes (58):
- ACTB (actin beta)
- ACTL6A (actin like 6A)
- ACTR5 (actin related protein 5)
- ACTR6 (actin related protein 6)
- ACTR8 (actin related protein 8)
- APP (amyloid beta precursor protein)
- BRD8 (bromodomain containing 8)
- CASTOR3P (CASTOR family member 3, pseudogene)
- CUL1 (cullin 1)
- DMAP1 (DNA methyltransferase 1 associated protein 1)
- EAF1 (ELL associated factor 1)
- ELAVL1 (ELAV like RNA binding protein 1)
- EP400 (E1A binding protein p400)
- EPC1 (enhancer of polycomb 1)
- EPC2 (enhancer of polycomb 2)
- ERVK-19 (endogenous retrovirus group K member 19, envelope)
- FBXO25 (F-box protein 25)
- H2AC1 (H2A clustered histone 1)
- H2AC12 (H2A clustered histone 12)
- H2AC13 (H2A clustered histone 13)
- H2AC14 (H2A clustered histone 14)
- H2AC19 (H2A clustered histone 19)
- H2AC20 (H2A clustered histone 20)
- H2AC21 (H2A clustered histone 21)
- H2AC25 (H2A clustered histone 25)
- H2AC4 (H2A clustered histone 4)
- H2AC6 (H2A clustered histone 6)
- H2AC7 (H2A clustered histone 7)
- H2AZ1 (H2A.Z variant histone 1)
- H4C6 (H4 clustered histone 6)
- HNF4A (hepatocyte nuclear factor 4 alpha)
- HSPA1B (heat shock protein family A (Hsp70) member 1B)
- INO80 (INO80 complex ATPase subunit)
- INO80B (INO80 complex subunit B)
- INO80C (INO80 complex subunit C)
- INO80E (INO80 complex subunit E)
- KAT5 (lysine acetyltransferase 5)
- MEAF6 (MYST/Esa1 associated factor 6)
- MORF4L1 (mortality factor 4 like 1)
- MORF4L2 (mortality factor 4 like 2)
- MRGBP (MRG domain binding protein)
- NFRKB (nuclear factor related to kappaB binding protein)
- NR1H2 (nuclear receptor subfamily 1 group H member 2)
- NR1H3 (nuclear receptor subfamily 1 group H member 3)
- PLSCR4 (phospholipid scramblase 4)
- RBX1 (ring-box 1)
- RSL1D1 (ribosomal L1 domain containing 1)
- RUVBL1 (RuvB like AAA ATPase 1)
- RUVBL2 (RuvB like AAA ATPase 2)
- SKP2 (S-phase kinase associated protein 2)
- SRCAP (Snf2 related CREBBP activator protein)
- TCF3 (transcription factor 3)
- TFPT (TCF3 fusion partner)
- TRRAP (transformation/transcription domain associated protein)
- UBC (ubiquitin C)
- VPS72 (vacuolar protein sorting 72 homolog)
- YEATS4 (YEATS domain containing 4)
- ZNHIT1 (zinc finger HIT-type containing 1)

Gene list: ING3
inhibitor of growth family, member 3. The protein encoded by this gene is similar to ING1, a tumor suppressor protein that can interact with TP53, inhibit cell growth, and induce apoptosis. This protein contains a PHD-finger, which is a common motif in proteins involved in chromatin remodeling. This gene can activate p53 trans-activated promoters, including promoters of p21/waf1 and bax. Overexpression of this gene has been shown to inhibit cell growth and induce apoptosis. Allelic loss and reduced expression of this gene were detected in head and neck cancers. Two alternatively spliced transcript variants encoding different isoforms have been observed. [provided by RefSeq, Jul 2008] (NCBI Entrez Gene Database, 54556)
Link: http://www.ncbi.nlm.nih.gov/gene/54556
